Inositol Phosphate Metabolism
Homo sapiens, SMPDB, Enrichment Map gene sets

Identifier: SMP0063630

Genes (4):
- IPMK (inositol polyphosphate multikinase)
- INPPL1 (inositol polyphosphate phosphatase like 1)
- NUDT10 (nudix hydrolase 10)
- PREX1 (phosphatidylinositol-3,4,5-trisphosphate dependent Rac exchange factor 1)
